Organism: Rattus norvegicus
Source: Rat Genome Database disease ontology annotations
Evidence codes: ISO sequence orthology

Genes annotated directly (1):
- Klhl3 (kelch-like family member 3): ISO from OMIM; ISO from ClinVar PMID:17576681

Disease: Pseudohypoaldosteronism, Type IID
Identifier: DOID:9001548
Synonyms: FAMILIAL HYPERKALEMIC HYPERTENSION; FHHT; KLHL3-related condition; KLHL3-RELATED DISORDERS; PHA2D; Pseudohypoaldosteronism type 2D
Parent terms: is a pseudohypoaldosteronism
